Phenotype: cell communication by electrical coupling
Species: Danio rerio
Database: ZFIN single-gene phenotypes, by affected structure or process
Description: The process that mediates signaling interactions between one cell and another cell by transfer of current between their adjacent cytoplasms via intercellular protein channels.
Identifier: GO:0010644
Parent terms: is a cell communication
Aspect: biological process

Genes whose perturbation gives this phenotype (1):
- gja2 (gap junction protein, alpha 2): (arrested) gja2<mi264/mi264> ZDB-PUB-111122-6
